Organism: Rattus norvegicus
Source: Gene Ontology annotations
Aspect: biological process
Evidence codes: IEP expression pattern

Genes annotated directly (2):
- Prph2 (peripherin 2): involved in, IEP PMID:8320859
- Hmgcs1 (3-hydroxy-3-methylglutaryl-CoA synthase 1): involved in, IEP PMID:1683769

GO term: response to low light intensity stimulus
Any process that results in a change in state or activity of a cell or an organism (in terms of movement, secretion, enzyme production, gene expression, etc.) as a result of a low light intensity stimulus. Low light intensity is defined as a level of electromagnetic radiation at or below 0.1 micromols/m2.
Identifier: GO:0009645
Parent terms: is a response to light intensity
